voluntary musculoskeletal movement
Mus musculus, miEAA, miRPathDB GO Biological process mature

microRNAs (1):
- mmu-miR-3062-5p
